# WDR44

Organism: Homo sapiens
Source: Harmonizome dataset Pathway Commons Protein-Protein Interactions
Set type: interacting protein
Association: protein-protein associations from low-throughput or high-throughput protein-protein interaction data
Measurement: association by data aggregation

WD repeat domain 44. This gene encodes a protein that interacts with the small GTPase rab11. A similar protein in rat binds the GTP-containing active form of rab11. This protein may play a role in endosome recycling. Alternate splicing results in multiple transcript variants.[provided by RefSeq, May 2010] (NCBI Entrez Gene Database, 54521)

Genes (119):
AGER ARAP1 ARHGAP12 ARHGAP20 ASAP1 ASAP2 ATP6V1H BCR CBL CBLB CD2AP CSK CSNK2A1 CSRP1 CTTN DHX16 DIAPH1 DNM1 DNM2 DNM3 DOCK4 DOCK5 EGFR ELAVL1 ELMO2
EPS15L1 ERRFI1 FAU FBXL19 FGD6 FRS2 GAB1 GAB2 GAREM1 GAREM2 GIT1 GRB2 HACD3 HGS HUNK IGF2BP1 ILF2 INPPL1 IRS1 IRS2 IRS4 KHDRBS1 KIRREL1 LSM4 LSM7
MAP4K3 MAP4K5 MYCBP NCKAP1 NISCH NRF1 ODR4 OSBPL11 PDXDC1 PIK3AP1 PIK3C2B PIK3CA PIK3CB PIK3R1 PIK3R2 PIK3R3 PLCG1 POLD1 PPM1B PPP1CA PPP1CC PPP5C PRPF39 PSTPIP2 PTPN11
PTPN12 PTPN18 PTPRJ RAB11A RADIL RBBP6 SEC13 SH2D5 SH3PXD2A SH3PXD2B SHC1 SIRPA SLAIN2 SLC25A13 SLC25A5 SLC25A6 SNX18 SOS1 SOS2 SPINDOC STAMBP SYNJ1 TAB1 TEC TRIP10
TSG101 TTYH2 UBC USP47 VAPA VAPB VAV3 WASL WDR6 WDR77 WIPF1 WIPF2 WIPF3 YWHAB YWHAE YWHAG YWHAH YWHAQ YWHAZ

Link: http://www.ncbi.nlm.nih.gov/gene/54521
